Meier-Gorlin syndrome 9
Rattus norvegicus, Rat Genome Database disease ontology annotations

A Meier-Gorlin syndrome that is characterized by short stature, microtia, and patellar hypoplasia or absence and that has material basis in homozygous or compound heterozygous mutation in the GINS3 gene on chromosome 16q21.

Identifier: DOID:0051069
Synonyms: MGORS9
Parent terms: is a autosomal recessive disease; is a Meier-Gorlin syndrome
Evidence codes: ISO sequence orthology

Genes annotated directly (1):
- Gins3 (GINS complex subunit 3): ISO from ClinVar; ISO from OMIM
